GO term: steroid hormone binding
Species: Homo sapiens
Database: Gene Ontology annotations
Description: Binding to a steroid hormone.
Identifier: GO:1990239
Parent terms: is a steroid binding; is a hormone binding
Aspect: molecular function
Evidence codes: IDA direct assay; IEA electronic annotation; IMP mutant phenotype; NAS non-traceable author statement

Genes annotated directly (6):
- ATP1A3 (ATPase Na+/K+ transporting subunit alpha 3): enables, NAS (has input ouabain) PMID:11546672
- NR3C1 (nuclear receptor subfamily 3 group C member 1): enables, IDA PMID:17635946
- ATP1A2 (ATPase Na+/K+ transporting subunit alpha 2): enables, IDA (has input ouabain) PMID:14742675; IEA
- SULT2B1 (sulfotransferase family 2B member 1): enables, IMP PMID:12923182
- ATP1A1 (ATPase Na+/K+ transporting subunit alpha 1): enables, IDA (has input ouabain) PMID:14742675
- GPER1 (G protein-coupled estrogen receptor 1): enables, IDA PMID:19931550
